Liver Injury
Homo sapiens, miEAA, HMDD precursor

microRNAs (19):
- hsa-mir-192
- hsa-mir-182
- hsa-mir-27a
- hsa-mir-151a
- hsa-mir-221
- hsa-mir-122
- hsa-mir-382
- hsa-mir-143
- hsa-mir-320a
- hsa-mir-31
- hsa-mir-21
- hsa-mir-1224
- hsa-let-7b
- hsa-mir-877
- hsa-mir-193b
- hsa-mir-155
- hsa-mir-200a
- hsa-mir-223
- hsa-mir-150
